E2F3 (E2F transcription factor 3)
Homo sapiens, ChEA3 tissue library, lymphatic

Content: genes co-expressed with the factor in samples of this tissue

Co-expressed genes (300):
CDC7, CYB561D1, ZDHHC18, PLCXD2, CCDC134, AGO4, WDR37, RNASEL, DDX12P, ERN1, RINT1, KLRC4, ST20, ZNF767P, ZNF230, MASTL, POGK, EOMES, NT5C2, IL10RA, AREL1, RP11-175P13.3, ASPHD2, SPATA13, PSTK,
MSS51, GALNT12, ZNF2, MTF1, POGLUT1, ZGPAT, C1DP1, C4orf33, ASB1, ABC13-47656900H15.1, USP28, SLC36A1, PALB2, EID2B, EWSR1, TIPIN, RP11-75L1.2, ANKRD52, GPR141, APAF1, RP11-1094M14.8, SEMA4D, EMC3-AS1, ATP6V1B2, RP11-328P23.3,
MKS1, GOLGA8A, ABCC1, OSBPL3, CCL5, PROSER1, CEP104, RPS6KA1, HSPE1P18, ZNF655, AC026150.6, DDX39B, CSGALNACT2, POM121C, H3P6, PARP8, TMEM169, C6orf62, CYP2R1, KANSL3, MACIR, SLA2, TAP2, NRBF2P2, RPRD1B,
B4GALT3, FYN, RNF214, SORL1, RP11-622J9.1, AOAH, FAM217B, GBP5, SMIM1, PMS2P1, TRAF1, CHST11, IL12RB1, NAA40, RASA2, SLC6A6, PRKCA, IQCB1, BTN3A1, KIF3A, ATXN7L2, SH2D2A, FKBP15, ANKRD49, RP11-686D22.10,
RAD18, SLC22A15, KLRC3, TYW1B, RP11-38J22.2, LLNLF-173C4.1, UQCRHP1, CPOX, MTATP6P30, IFNL3P1, SOS2, RASSF5, GPR19, TSPY7P, KDM2A, LPIN2, YY1AP1, PDE3B, INSRR, HLA-A, HPS5, KIF21B, CNEP1R1, PRF1, DRD3,
RP11-56M3.1, GTF2IP23, PRPF38B, OR11I1P, ADAM8, ASXL2, IFNA7, AC006978.6, HENMT1, NLRC3, ANKRD34A, SNRNP48, BTN3A3, ZC3HAV1, AC009237.5, NPM1P33, WAS, SERBP1P1, GTSF1, EME1, CCL3L3, UBXN2B, KCNAB2, RP11-647P12.2, BLM,
TRIM68, PTPRJ, TEX101, SUPT7L, WIPF2, SEC61A2, CFAP157, TAF6, RP11-34P13.15, ANAPC7, TPMTP1, POM121, BRD7P4, DBF4, GCNA, TUBB3P2, SPMIP4, WIPF1, SLC30A6, CDCA3, PGLYRP1, BNIP3P6, RABGGTB, IRF1, LIN54,
RP1-76C18.1, N4BP1, C19orf48P, DTHD1, JRKL, MRPL37P1, COL9A1, KLHL27, NRDC, ABCD2, SFMBT2, PRIM1, RPL3, DOC2GP, KIF18A, PIK3CD, ATXN1, STAG3L1, ST8SIA4, IRS2, WDR20, RP11-61L23.2, UBE4A, BNIP3P7, RP11-603B24.6,
TC2N, CDC42SE1, FTH1P22, PRELID3BP4, OR2W4P, FASTKD1, CTD-2554C21.1, SLFN12L, UBAP2L, LL22NC03-24A12.9, MELK, RFWD3, PTPRC, DNMT1, ARRB2, LYSMD4, AC006014.8, GZMK, FAM78A, PTAFR, CTXN3, BNIP3P2, TESMIN, LLNLF-173C4.2, RP11-463J7.3,
CST7, PPP1R3A, SLFN13, TUBBP9, OR7E136P, UST, PTGR3, RP11-5P22.1, RP13-685P2.7, TCF19, CTC-559E9.6, NIFKP4, CUL3, CCR5, IFITM10, GBP4, RNF216, CERK, TAOK3, TMSB4XP8, PPOX, RUNX3, MAPK13, ZNF142, NFXL1,
MBTPS2, HPS3, NPEPPS, TACC3, TSEN54, OR2B6, NELFCD, SLC35E2B, MRPL10, ERVFRD-3, PPP1R14D, KIR2DL4, YWHAEP1, MAP3K2, PIP4K2A, KIFC1, MMD, FSD2, LASP1, RP11-835E18.4, TCAF2, HLA-C, PRDX4P1, CD70, EML4,
STK10, CDC42SE2, CCAR1, ABCF3, STK40, NIBAN1, OGT, RP13-228J13.9, CH17-64J14.4, IL18RAP, MSL2, TAS2R5, CEP57, IL10RB, MCEMP1, GGA3, G6PC2, RAB27A, LMTK1, IFNWP5, AAK1, LITAF, PYHIN1, DENND1C, PHF21A
